Organism: Homo sapiens
Source: ChEA3 tissue library, skin
Content: genes co-expressed with the factor in samples of this tissue

Co-expressed genes (300):
CATSPERG CTD-2521M24.4 SMIM31 OLA1P2 ATP1A4 MRPS17P1 RHBG TMEM236 BCL2L14 LRRD1 PRR19 CTRC ADAM29 RP5-961K14.2 TMEM213 ZNF556 RP11-515E23.1 HAMP PDZD7 SEPTIN14 C5AR2 TCF23 ABHD1 TMEM266 CTC-281F24.3
SCIMP CABP4 SLC28A2 NLRP12 BCL2L15 NPFFR1 FRRS1L FFAR4 SAG ZBTB8B ZNF665 E2F3P2 ZNF713 PSPN CEACAM22P RP4-701O16.5 MEFV SLC26A8 CYP1A2 AC110926.4 RP11-124D2.7 FAM9C IZUMO2 MORN3 RBM22P2
ADGRD2 KCNG4 DACT3 TSLIG3C STMND1 BEND2 SPIB CRX CD22 RP11-570L14.1 RP11-307A17.2 LGSN TPTE2P2 MYT1L INGX OR51E2 FBXL18 LDHBP1 CLNK HMGB1P8 NCMAP RP11-586D19.1 SLC52A1 LRMDA RP11-820K3.3
RP11-346I3.2 AL354828.2 ASB18 FLJ42102 VSIG1 AGXT RP11-270M14.1 MSANTD1 FCAR HOGA1 RP11-624J6.2 RP13-198D9.4 AC092933.4 TERB1 CMB9-22P13.1 EPHA10 MOBP AC016712.1 CA5A CCDC198 AC073065.3 RPS6P20 CHRNA7 TRIM73 STRC
ZNF382 RSPH10B2 IL12RB1 DIRAS2 FCRL2 RP11-44F14.1 ZNF793 ST18 RP11-551L14.4 YWHAQP5 ZNF843 MAST1 PABIR3 HCAR1 GEMIN6 RASGRP3 WDR97 AC111200.2 ANKRD62 AC156455.2 ZNF620 ZNF829 AP006285.1 AP006285.2 ELOCP33
CTB-134H23.3 HMGB1P39 NDST3 AC009967.3 CFAP97D1 ZNF716 F2RL3 PPP5D1P POLN PTCHD1 PTGES3L TMEM105 CHRNB4 SULT2A1 ZNF383 BNIP3P28 IZUMO1 CYP3A43 DGKB PDCD6IPP2 CDH17 ZNF969P RP5-1000K24.2 FN3K SVOP
RP11-566K19.12 SLC36A2 CFAP74 ZNF785 KCNA7 RP11-77H9.1 RP11-1016B18.1 ZNF554 Z97634.3 RP11-617J18.1 CTC-539A10.7 SLC5A5 WDR31 PLEKHD1 ZIK1P1 TLCD3B RP11-809N15.3 CLEC4M RP11-58E21.1 CREG2 ZNF835 PDE4C IYD MTCO1P25 AC019109.1
RPLP0P2 USHBP1 ACSL6 C5AR1 SLC22A9 AP4S1 LINC03042 PRR27 RP11-339B9.1 WNT9B DNAJC5B CDC20B AC005176.2 FAM9B SLC13A5 SPMIP5 SLC14A2 ZIM3 FUT2BP RP11-229P13.2 RP11-2I17.1 ACBD7 ERN2 DHODH AMD1P4
WFDC8 RP11-169L17.3 KCNK3 SRARP NUGGC FAM227A ACTG1P9 SWSAP1 TMEM145 FAM153CP PNLIPRP1 FBXO43 ABCC6 SLC30A2 NIM1K RP11-15G8.1 PRAM1 LILRA6 VENTXP4 CHST6 NMNAT1 CFAP92 TLR10 AKR1D1 ZNF169
ATP6AP1L MDS2 CASP16P CATIP MYH7B HAP1 NSRP1 LILRA2 TMPRSS11BNL RP11-209M4.1 MKRN9P SPACA6 TRPM8 IL40 GP2 KIR3DX1 SLC19A4P SYT5 EXD1 C2orf81 TBC1D27P TMEM78 PCDHB11 RP11-153I24.5 KCTD19
SCN3B KIF6 AGBL1 CIBAR1P2 KRTAP9-6 LRRC10 OLA1P3 ZNF396 CSTL1 ZNF674 CCDC62 IGHVII-20-3 FRMPD3 C1orf167 RP11-804M7.1 SV2C ZNF774 LY9 AARD UNC13C RP1L1 SULT1C4 EFCAB12 SIGLEC11 ACOXL
GTF2IRD2 PMCHL1 ZKSCAN3 RP3-499B10.3 STKLD1 LILRB1 PRND GRM6 AGBL4 RP11-347C12.3 ZRSR2 SPIRE2 FBXW10 PKD1L2 SLC11A1 AC074019.2 DMBX1 TTC16 KLB TMEM130 ANKS1B DAND5 C2orf92 MINAR2 ZNF114

Transcription factor: GFI1B (growth factor independent 1B transcriptional repressor)
